Disease: Gerstmann-Straussler-Scheinker syndrome
Species: Xenopus tropicalis
Database: Alliance of Genome Resources disease annotations
Description: A prion disease characterized by adult onset of memory loss, dementia, ataxia, and pathologic deposition of amyloid-like plaques in the brain.
Identifier: DOID:4249
Synonyms: cerebellar ataxia, progressive dementia, and amyloid deposits in CNS; cerebral amyloidosis with spongiform encephalopathy; Gerstmann-Straussler disease; Gerstmann-Straussler diseases; Gerstmann-Straussler inherited spongiform encephalopathy; Gerstmann-Straussler-Scheinker disease
Parent terms: is a dementia; is a prion disease; is a Nervous System Heredodegenerative Disorders
Evidence codes: IEA electronic annotation

Associated genes (1):
- prnp (prion protein): implicated via orthology, IEA based on PRNP (Hsa), Prnp (Mmu)
